microRNA set: negative regulation of hormone secretion
Species: Mus musculus
Database: miEAA, miRPathDB GO Biological process mature

microRNAs (5):
- mmu-miR-206-3p
- mmu-miR-463-3p
- mmu-miR-378b
- mmu-miR-1a-3p
- mmu-miR-151-3p
